Organism: Mus musculus
Source: Alliance of Genome Resources disease annotations
Evidence codes: IEA electronic annotation

Associated genes (1):
- Irf1 (interferon regulatory factor 1): implicated via orthology, IEA based on IRF1 (Hsa)

Disease: immunodeficiency 117
A T cell and NK cell immunodeficiency that is characterized by increased susceptibility to disseminated mycobacterial infection apparent in early childhood and that has material basis in homozygous mutation in the IRF1 gene on chromosome 5q31.
Identifier: DOID:0061083
Synonyms: IMD117; Immunodeficiency 117, mycobacteriosis, autosomal recessive
Parent terms: is a autosomal recessive disease; is a T cell and NK cell immunodeficiency; is a Nontuberculous Mycobacterium Infections
